# microtubule anchoring at centrosome

Organism: Macaca mulatta
Source: Gene Ontology annotations
Aspect: biological process
Evidence codes: IBA biological aspect of ancestor; IEA electronic annotation

Any process in which a microtubule is maintained in a specific location in a cell by attachment to a centrosome.

Genes annotated directly (7):
- NIN (ninein): involved in, IBA; IEA
- CEP19 (centrosomal protein 19): involved in, IBA; IEA
- PCM1 (pericentriolar material 1): involved in, IEA; IBA
- CEP170 (centrosomal protein 170): involved in, IBA
- CCDC68 (coiled-coil domain containing 68): involved in, IBA; IEA
- NINL (ninein like): involved in, IBA
- CEP170B (centrosomal protein 170B): involved in, IBA

Genes annotated directly: involved in, IEA (4):
MAP1S, DCTN1, BBS4, CCDC120

Identifier: GO:0034454
Parent terms: is a microtubule anchoring at microtubule organizing center
